# Carey-Fineman-Ziter syndrome 1

Organism: Homo sapiens
Source: Rat Genome Database disease ontology annotations
Evidence codes: IAGP association of genotype and phenotype

A Carey-Fineman-Ziter syndrome characterized by hypotonia, Moebius sequence (bilateral congenital facial palsy with impairment of ocular abduction), Pierre Robin complex (micrognathia, glossoptosis, and high-arched or cleft palate), delayed motor milestones, and failure to thrive that has material basis in homozygous or compound heterozygous mutation in the MYMK gene on chromosome 9q34.

Genes annotated directly (1):
- MYMK (myomaker, myoblast fusion factor): IAGP from ClinVar; IAGP from OMIM; IAGP from ClinVar PMID:25741868

Identifier: DOID:0061115
Synonyms: CFZS1
Parent terms: is a autosomal recessive disease; is a Carey-Fineman-Ziter syndrome
